Organism: Homo sapiens
Source: Harmonizome dataset DisGeNET Gene-Disease Associations
Set type: disease
Association: gene-disease associations curated from genetic association studies
Measurement: genetic association by data aggregation from genome-wide association and other genetic association studies

Genes (27):
- ADH1A (alcohol dehydrogenase 1A (class I), alpha polypeptide)
- ADH1B (alcohol dehydrogenase 1B (class I), beta polypeptide)
- ADH1C (alcohol dehydrogenase 1C (class I), gamma polypeptide)
- ADH4 (alcohol dehydrogenase 4 (class II), pi polypeptide)
- ADH5 (alcohol dehydrogenase 5 (class III), chi polypeptide)
- ATG10 (autophagy related 10)
- ATG16L1 (autophagy related 16 like 1)
- ATG2B (autophagy related 2B)
- ATM (ATM serine/threonine kinase)
- CALCA (calcitonin related polypeptide alpha)
- CD44 (CD44 molecule (IN blood group))
- CTAG1A (cancer/testis antigen 1A)
- CTAG1B (cancer/testis antigen 1B)
- CYP2E1 (cytochrome P450 family 2 subfamily E member 1)
- DNMT1 (DNA methyltransferase 1)
- ERBB3 (erb-b2 receptor tyrosine kinase 3)
- EZH2 (enhancer of zeste 2 polycomb repressive complex 2 subunit)
- FADD (Fas associated via death domain)
- FAS (Fas cell surface death receptor)
- GSK3B (glycogen synthase kinase 3 beta)
- HDAC9 (histone deacetylase 9)
- HPSE (heparanase)
- MGMT (O-6-methylguanine-DNA methyltransferase)
- PDLIM7 (PDZ and LIM domain 7)
- PIK3CA (phosphatidylinositol-4,5-bisphosphate 3-kinase catalytic subunit alpha)
- TNF (tumor necrosis factor)
- XRCC2 (X-ray repair cross complementing 2)

Set: Pharyngeal Carcinoma
Link: https://www.disgenet.org/browser/0/1/0/C0747548
